Organism: Saccharomyces cerevisiae S288C
Source: Gene Ontology annotations
Aspect: cellular component
Evidence codes: IBA biological aspect of ancestor; IDA direct assay; IEA electronic annotation; IPI physical interaction

Genes annotated directly (6):
- DSC2 (Dsc2p): part of, IDA PMID:22681890; IPI PMID:25078903
- DSC3 (Dsc3p): part of, IDA PMID:22681890; IPI PMID:25078903; IEA; IBA
- GLD1 (Gld1p): part of, IDA PMID:29355480
- TUL1: part of, IDA PMID:22681890; IPI PMID:25078903; IBA
- UBX3 (clathrin-mediated endocytosis regulator UBX3): part of, IDA PMID:22681890; IPI PMID:25078903
- VLD1 (Vld1p): part of, IDA PMID:29355480

GO term: Dsc E3 ubiquitin ligase complex
An E3 ubiquitin ligase complex localized to the ER and Golgi membrane. In fission yeast comprises Dsc1, 2, 3 and 4. Involved in the processes of fission yeast sre1 (human SREBP) transcriptional activator proteolytic cleavage, the multivesicular body (MVB) pathway, and a post-endoplasmic reticulum pathway for protein catabolism.
Identifier: GO:0044695
Parent terms: is a ubiquitin ligase complex; is a membrane protein complex; part of organelle membrane
